microRNA set: ankyrin binding (GO:0030506)
Species: Mus musculus
Database: miEAA, GO Annotations indirect mature

microRNAs (79):
mmu-miR-10a-5p mmu-miR-10b-5p mmu-miR-1192 mmu-miR-1194 mmu-miR-1195 mmu-miR-1199-5p mmu-miR-124-3p mmu-miR-124-5p mmu-miR-129-1-3p mmu-miR-129-2-3p mmu-miR-136-5p mmu-miR-144-3p mmu-miR-149-5p mmu-miR-150-5p mmu-miR-153-3p mmu-miR-188-5p mmu-miR-1896 mmu-miR-1942 mmu-miR-1954 mmu-miR-1971 mmu-miR-1981-5p mmu-miR-19b-3p mmu-miR-2136 mmu-miR-218-5p mmu-miR-24-3p
mmu-miR-297a-5p mmu-miR-297b-3p mmu-miR-298-5p mmu-miR-301b-3p mmu-miR-3064-5p mmu-miR-3065-5p mmu-miR-3071-5p mmu-miR-3085-3p mmu-miR-3087-3p mmu-miR-3089-5p mmu-miR-3110-5p mmu-miR-335-5p mmu-miR-339-5p mmu-miR-340-5p mmu-miR-344d-3p mmu-miR-344e-3p mmu-miR-3470a mmu-miR-34b-5p mmu-miR-363-5p mmu-miR-383-5p mmu-miR-410-3p mmu-miR-466a-3p mmu-miR-466d-3p mmu-miR-466d-5p mmu-miR-466e-3p
mmu-miR-466i-5p mmu-miR-466k mmu-miR-466l-5p mmu-miR-466n-3p mmu-miR-467g mmu-miR-491-5p mmu-miR-495-3p mmu-miR-501-5p mmu-miR-5104 mmu-miR-5106 mmu-miR-5107-5p mmu-miR-5125 mmu-miR-5127 mmu-miR-541-5p mmu-miR-590-3p mmu-miR-665-3p mmu-miR-669a-5p mmu-miR-669f-3p mmu-miR-669f-5p mmu-miR-669l-5p mmu-miR-669m-3p mmu-miR-669p-5p mmu-miR-677-5p mmu-miR-706 mmu-miR-709
mmu-miR-758-3p mmu-miR-764-5p mmu-miR-873a-5p mmu-miR-9-5p
